Organism: Xenopus tropicalis
Source: Gene Ontology annotations
Aspect: cellular component
Evidence codes: IBA biological aspect of ancestor

Genes annotated directly (3):
- clock (clock circadian regulator): part of, IBA
- npas2 (neuronal PAS domain protein 2): part of, IBA
- pasd1 (PAS domain containing 1): part of, IBA

GO term: CLOCK-BMAL transcription complex
Transcription factor complex which interacts with E-box regulatory elements in target genes, including Period (Per1, Per2, Per3) and Cryptochrome (Cry1, Cry2), to activate their transcription during the daytime. The CRY-PER complexes inhibit CLOCK-BMAL1-driven transcription in a negative feedback loop to generate circadian rhythms.
Identifier: GO:1990513
Synonyms: CLOCK/BMAL complex
Parent terms: is a RNA polymerase II transcription regulator complex
